METTL3 (methyltransferase 3, N6-adenosine-methyltransferase complex catalytic subunit)
Homo sapiens, TFLink, small- and large-scale evidence

Targets (2640):
SLC2A4RG, UBL4A, TTC39A, MACO1, ANKRD12, CCDC78, NELFA, AMFR, IRF2BP2, RRP1B, RNF220, YPEL1, NSD1, PWWP3A, ZFPM1, UBE2Z, LRRC37B, INF2, NHSL1, CASD1, CYLD, TRAF7, AKAP17A, SETD1B, ANKEF1,
SLC25A24, EPB41L2, EPHB4, TEAD3, KLHL32, UHRF2, ABR, HSF1, UBE2S, TPMT, SERPINE2, MPST, NETO2, RNF215, PTBP2, HMGA1, IQANK1, AARSD1, FBH1, SUSD6, PBX3, CDYL2, AIG1, ECPAS, CASTOR3P,
SHOX2, PTPRS, AGAP3, SLC6A8, MEX3D, CD9, FUZ, DNM1, ZNF354B, IL11, ARF1, MTCP1, PLAGL1, FBXL19, GNG4, METAP1, RALGAPA2, LRP12, STT3B, FN3K, INSIG1, CHMP5, PTBP1, KMT2B, GNA11,
LIMCH1, CHML, PTPRE, GALNT10, SRPK2, MKRN1, PAXIP1, CANT1, JMJD1C, GZF1, CTDSP1, OBSL1, NR4A1, BCL7C, C1orf159, FOXF1, PABPC4, CFL1, CRACD, HES4, RNF11, SACK1G, ARHGAP42, REV1, ADGRA3,
RP9, CT62, MAPKAPK2, FAM217B, GSDME, GORASP1, PPP1R3E, ARHGAP32, TEX261, TM6SF2, PARP16, CARM1, ARSA, RHOBTB1, BCAP29, GPR156, RGS19, RNF214, EVI5L, NDUFAF3, SLC66A1, PLXNA3, PTPRB, ACD, IRS2,
UBP1, CSNK1E, ACER3, LONRF1, ZSWIM5, CDK5R2, GFER, ENO3, TSNARE1, WDR82, ADAMTS10, ZSWIM7, ENTPD2, RAB31, ARL5A, HRAS, KIAA1549, SRSF2, EZR, CELSR1, MDGA1, SPEG, SH3BP5, GINS2, DUSP15,
COMMD7, KIF1B, SERTAD2, YWHAH, NENF, BSG, YPEL5, ZYX, BMP2, HTATSF1, TRIM39, SLC25A25, PPP1R26, IL17RB, KLLN, TLCD1, PDE3B, MLLT10, USP31, NPEPL1, SH3PXD2B, TMEM151A, ASF1A, CDON, MAP4K4,
PMEL, LARP6, CD81, CASZ1, GPLD1, BCL9, HOXD13, PXT1, OTUD7A, ARSG, KDSR, TLK2, PRMT1, CRYL1, BAIAP2, CFL2, TTC7B, PPP5D1P, PRKAR2A, RAB20, CDK2AP1, LMNTD2, BICDL1, CHD4, ONECUT2,
HDAC7, UBE2L5, SLC52A2, ATXN10, SMIM10L2B, CENPBD1P, XPO4, DNAJC11, ZNF618, FIGN, PCNX2, PPP4R4, FZD3, DYRK1A, CHMP4B, RALY, LAMA5, SMAGP, NAGLU, PCBD1, NADK, CLTB, ZNF598, GRK6, MEMO1,
NACC2, B4GALT5, DHRS12, NR2F6, ASB13, POLR3H, KIF2A, FOXK1, EP300, IMMP2L, CASKIN2, RUNX1, SYNM, ERCC1, VPS26A, SSH1, FLII, KLF4, SPTBN1, C17orf113, INTS1, SNX18, MGAT5, SIX5, PANX2,
CLCN2, CDC42BPB, DLG5, EBPL, ST6GALNAC6, ATL2, SRR, RBCK1, CAV2, KLF13, DNAAF5, KIAA1671, USP22, FMNL1, ZIC2, SURF4, PER3, ZCCHC24, ETV2, SLC66A3, BCL7A, JADE2, DDAH1, MEF2A, TRAF3,
SMAD3, TRAF2, TTC21A, KANSL1, ZNRF2, GLS, MRTFB, EML3, TLE5, NIT2, UBE2F-SCLY, TMEM38A, RNF2, LRRFIP1, PLXNB2, ELOA, CHD6, ANKRD10, DYNLL2, TTPA, PCBP4, SLX4, IGF2BP2, IRS1, TFEB,
RNF135, PTPRJ, PLCL2, NFKBIA, RGMA, SLC7A1, KHDRBS1, RUNX3, SDF4, RECQL4, CYB561, PRR5-ARHGAP8, PSEN2, FAM53B, MTMR4, PCSK7, PPP1R3G, PREX1, PPARA, DOCK5, ENO1, MOSMO, CTSD, PTPN14, NAA60,
ECHDC3, PNKD, MAP1LC3B, BAIAP2L1, EPN1, DNAJA1, OSBPL10, USP2, TNFAIP2, SBF1, SOS2, PAOX, MEAF6, TMEM256, TEX264, EP400P1, ARID1B, DNER, MAP3K9, PXYLP1, PLXNA2, LOXL4, KLHL36, LIFR, ARVCF,
MYO18A, SLC7A6, TM7SF3, CTSB, EVA1C, SP4, TPRG1L, HSP90AA1, C19orf12, FOXC1, CDK17, ITPKB, TBC1D8, HES6, RNF217, ZNF623, BSN, JAG2, GKAP1, GAMT, FNTA, MAPK1, DMTN, KANK2, FAM81A,
RHOT1, CDK6, CSGALNACT2, AAK1, SELENON, PEAK1, ARB2A, SP1, MIB2, SAMD11, ZMYM2, REPS2, COQ10A, PTGES2, PNPLA7, BAIAP3, RAB40C, TOP6BL, MZT2A, UXS1, SEPTIN1, MICAL2, WNT7B, ANKRD31, HYI,
CALM3, TGFBR3L, CFAP92, TANC1, CRHR1, CERK, NAXE, ZNF746, SMDT1, PYGO2, RNPEPL1, DPY19L3, PHLDA2, TGIF2, MTM1, FKBP8, HDGFL3, VPS9D1, BEAN1, METRNL, PTMA, PPP2R3B, SMCHD1, SLC43A2, NAPEPLD,
GAA, AKAP7, PXMP2, BMP2K, HDAC11, TSKU, SYBU, FBXO34, ADAMTSL4, PPP1R3F, R3HDM4, CSK, FOXO6, RAP1GAP, CARD19, MYO1B, PSMG3, WDR81, HDGF, CDC42SE2, LRP5, KLF3, ZFAND4, TMEM47, MIDEAS,
ZFAND2B, ADAM10, DGKE, SARAF, IGDCC3, B3GALT4, KHDRBS3, KDM4B, FJX1, MEIS3, GFOD1, MARCHF10, STK17B, AGPAT5, FBXL20, CHST12, AK7, COBLL1, ZNF398, KCNH6, FAHD1, ST3GAL5, CHKB-CPT1B, INHA, MXRA7,
HS6ST1, SRCIN1, MSL2, YBX3, CPSF1, KIF26A, ABRAXAS1, PACS1, TPST2, AADAT, PRKAG2, UTP4, NACC1, SETBP1, CYP46A1, UBE2H, WIPF1, NOXO1, BAZ1A, ZCCHC14, IFNAR2, PRKAR1A, PLPP2, CTTNBP2, FAM120AOS,
ARK2C, PPP3R1, PWWP2B, TMTC1, PCYT2, CREM, PLSCR3, GDI1, JARID2, CHAF1A, PSKH1, PARP10, ARHGEF3, FADS3, PDZD2, ABHD17A, TRAK1, ZNF217, HNRNPA0, TBKBP1, VPS37D, WASF3, RAB6A, EEIG2, GAS1,
RUBCN, CFAP97, TTC9C, ANKS1B, ZNF12, BBC3, MAP4K5, MNT, GBA2, LMO7, DIP2A, SIN3B, RERE, HMG20A, NIPAL2, BOP1, COQ8B, PANK3, SLC33A2, TMEM121, GIPC3, SCAF4, CHMP3, STIMATE-MUSTN1, CNNM4,
GATD1, JPH3, PDLIM1, CCDC92, KCTD2, PLXNB3, DBNDD1, ORAI1, NFIX, KLHL8, CAB39, PAF1, LRRC75A, STAP2, SP2, UNC93B1, TIGD3, PRKAR1B, BRD7, PRKRA, LNX2, RGS11, TIPE1, ADCK2, AOPEP,
TFAP4, KIF21A, PRTFDC1, MBTD1, RHOBTB2, USP7, GLIS3, THAP4, ELAVL1, DMWD, LARP4B, PAQR4, CREB3, CBLN3, HOXA10, AKR1E2, ZNF214, PKD2, MLYCD, MAST2, BCAR3, DENND1B, PTDSS1, KLF15, MAPT,
SNX30, EIF5, ERICH3, RHOQ, PPP2R5C, CHIC2, URGCP, LZTS1, ESRRA, SKIL, ZFTA, B4GALT2, SRRM1, MYO9B, ZNF664, PPP1R14B, RFX1, UBE2E2, NFATC3, DIO3, FOXP1, FOXF2, AKT1, MTERF3, DLG1,
DEF8, FXN, C1QL3, SPIRE2, LGALS3, PLEKHA7, FAM107B, SLC8A2, ANKRD11, DENND3, SLC25A22, NEK7, ADSS1, MCM9, GPI, ACVR1B, FMR1, ULK3, DAG1, NEDD4, PIPOX, ENPP1, MED25, FERMT2, FOXJ3,
ZNF524, PAIP1, TMEM123, DOCK1, DGKH, SLC12A2, CSNK2A2, MCU, TNFAIP3, KLHL42, CBX6, GNB4, FBXO44, PRXL2C, SPSB3, MKRN2, GPS2, LETM1, LAMP1, CCNF, PFKP, MTCH1, MAPK8IP3, QKI, PTP4A2,
SIAH1, SAMD4A, PNCK, TMEM80, KDM2A, SLBP, SLC45A4, ACTR3B, SPHK1, CHTF8, ACTB, ETS1, KMT5B, B4GALT1, GNAQ, CTBP2, CREBBP, ILKAP, LPIN1, WNT4, RHOC, KDM2B, UNC13A, HCN2, ANP32B,
MGRN1, TRIO, TCTA, PTEN, GSK3A, LRP8, GPR108, FBXO31, FAM199X, FIZ1, ABCC4, SAP130, NR3C1, SSU72, H1-0, PITPNM1, RBM33, UBE2J2, OTUD1, LRP4, KLC3, P4HTM, GLB1L2, LPCAT4, ENOSF1,
TANGO2, PKD1, SYNPO, VSIG10L, DLGAP4, RNF38, CORO2A, UNC5A, DNAJB1, PMPCA, C8orf58, TTYH3, TUBB4B, TBK1, AACS, DPH6, ATP13A2, ITPR2, PODXL, SERPINB6, SIRT3, CHD7, JPT1, DAPK3, STXBP5,
MVB12B, TRAM2, JAK1, SLC35F3, YWHAQ, EHMT1, MSL1, CNPPD1, LYSMD4, ARHGAP27, GPX4, ZMIZ1, FSTL4, INPP1, TP53I11, CDC34, ECI2, RESF1, LTBP4, HAGHL, HGH1, ARHGEF28, BBOF1, PSMD13, ADAMTSL3,
MAP3K3, IDH3A, LAMA1, ANKRD13D, OSTM1, MAL2, ACVR2B, ERC1, ARHGDIA, STIP1, TERF2, ZFHX3, FASN, LRRC14, STOX1, OSBPL1A, PLXND1, PARP8, PBX4, MCUB, SHROOM3, NFE2L1, ATP11B, PGGHG, ASPNAT,
MECP2, FOXRED2, JOSD1, ZNF511, VMA21, ZFAND6, SCAP, PIGQ, PIK3CA, TRIM7, MAPK6, HGSNAT, PCOLCE2, MSANTD3, TRIM65, FANK1, MTA3, GATAD2A, TLN1, CDHR3, KHNYN, RAB5B, ATP6V0C, SGMS2, SAP30L,
TPM4, GTF3A, SLC25A1, AKAP11, ZNF800, CD47, ANKRD29, GLI4, BICC1, LYPD6, DOCK6, ABLIM2, TMCO1, OLFM2, TNK2, CDC25B, PRDM2, PGP, TSPAN14, RBM24, CDR2, PFKL, SNN, DNLZ, ANKRD50,
PITPNM2, PDXK, RPS6KA3, SLC22A3, GPR157, CAMK2N2, ANKRD54, LARP1B, WDSUB1, SELENOO, GGA2, DAPK2, NIN, RHEB, IFT140, MSH6, SBK1, DUSP8, SPAG9, SH3GLB2, ADRM1, CLUH, PPP4R1, DDR1, AFF1,
ZEB2, RDX, GOLGA3, NQO2, HSDL1, LRRC75B, AEBP2, ERN1, PLEKHG1, ITGA6, APLP2, RNF213, SMYD4, KLHL21, EPS15, C2orf92, FNIP2, CDC42BPA, CUEDC1, RASIP1, FAM117B, STK17A, PRPSAP1, SLC12A7, NREP,
PRELID1, SS18L1, MED13L, FYN, BLTP3A, PRKD3, DNAJB14, PUSL1, SLC9A5, ADGRA2, FAM174C, AFG3L2, PITPNC1, RBMS1, RAB32, VWA5B2, GMEB2, THRA, ING5, RNPEP, SH3BP1, TUBB4A, ABCA3, GRID1, GIPC1,
NCK2, URB2, TAB2, ASXL1, ATG4B, PHF19, POLR2H, ST6GALNAC4, BPNT2, MET, DMGDH, SLC25A15, CRTC1, SLC7A5, MED15, RER1, VKORC1L1, RAB11FIP2, DNASE1, TYMP, ASB3, CCN1, LRFN3, DGAT1, GRTP1,
TSPAN33, CORO1B, C1QL1, DIRAS1, MAST1, FAAP100, STK10, ENTR1, RGP1, XPOT, ST3GAL3, HDAC5, COLGALT1, FAM120A, DRAP1, UBE2F, PRDM4, CAMSAP2, RBM38, KCTD6, EPHA10, PGK1, CLIP2, ENOPH1, CNN3,
SOS1, BMP4, TPRN, ZNF646, LHFPL2, ARHGAP10, PLK5, DUSP2, HPRT1, BICRA, PPP1R9A, EML5, EPC1, TCFL5, ZDHHC8, PPL, RASSF3, ANP32A, JPH1, ARHGAP44, EEF1A2, CHD9, BMPR1B, BEND6, PPP3CA,
MINK1, NBL1, TBC1D1, EPHX1, CRELD2, SMIM7, GPR161, RNF24, TMEM131L, INPPL1, FGFR3, KCNJ11, TMEM18, PYGB, ELOVL7, NOG, TCEA2, VEGFA, FGFRL1, CABLES1, PDSS1, CDK14, UST, SEMA4C, CHRAC1,
RAB12, DNAJC5, SZRD1, FZD6, SYT12, EIF1AD, DPY19L1, PACS2, SLC20A2, CPT1A, PLA2G12A, XXYLT1, ZXDC, FBXO11, RCOR2, FLOT2, HNRNPA2B1, CLPTM1L, GRAMD2A, PHF10, MRPL11, TENT4A, WIZ, PATL1, EML4,
ADAM15, DENND5A, RIN3, RTN2, WRNIP1, SLC25A28, CAPN15, TLCD3A, PARP6, NDST2, DAZAP1, NT5DC3, FNDC3B, PLBD2, GCLC, SOX13, MIXL1, UBE2Q2, DPP7, CAMKK1, PANK4, PARP12, FPGS, CLK2, SELENOS,
CRLF3, BRF1, DIS3L, CABLES2, HOXA13, KRABD3, ANKMY1, PDP1, SEMA4D, GNAO1, ZBED1, KANSL3, RFX2, ASAP2, KLC1, TMEM37, ATP1B3, TP53I13, ATP5PD, RAB24, FZR1, TBC1D14, APC2, SCAMP5, DTX4,
SUGP2, TRAF5, EZH2, TMEM268, JADE1, KANSL1L, C2CD4C, STX2, ARRDC3, TLE2, ISOC1, NAA38, B3GALNT2, PLCB3, KDM7A, SURF2, ACBD4, OPLAH, ARFRP1, UBE2E1, FOXN4, RILPL1, SORL1, SEZ6, TLE4,
RAB26, GLB1, TACC1, RMND5B, GLI2, LHX3, UBE3A, MAP7D1, PI4KA, IDH2, SCRN1, SMARCD3, PXDN, CPAMD8, NSMAF, TESMIN, KAT2B, FBLN1, CXCL16, MYO6, SUB1, ACTR10, GATA5, ARNT, SLC30A4,
TRMT2A, TOB1, PTDSS2, ATP13A3, NEURL1B, SGTB, LCOR, HSF2BP, HECA, HRH3, ARHGEF1, SECISBP2, ZBTB21, ATP8B1, ARIH2, CTBP1, OPRL1, IRX3, UVSSA, HES2, CAPN5, PSCA, SNORC, ZNF48, CRTC3,
ATP5F1D, AMIGO1, PHF21A, FZD4, HOXA4, TGFB1, XPO7, KCNT1, BCR, ZFTRAF1, PIM3, HSPA12A, PACSIN3, PDE4A, SDC1, CCDC12, SCMH1, IFNGR2, ZFR, CDH24, USP18, MXI1, LAMTOR3, NAV2, CREB5,
ITPK1, RCC1, FANCA, MYBL2, TXNDC5, C1GALT1, TOR1B, SLTM, ACAP3, PRNP, RALGDS, SNX10, CDC25A, CDHR2, SEMA7A, IGFBP3, CPNE7, TNRC6B, HEBP1, SURF1, ELOB, TFDP1, PAM16, CAPN1, KLHL17,
MAFB, NEK10, TULP4, ATP6V1E2, BAG3, FLNB, NKAIN1, GLRX5, TACC3, GOLGA7B, AGPAT2, CAPZA2, PBX2, PHRF1, ZGPAT, CHST1, SMARCA4, VPS13D, FBXO10, RCE1, BMPR1A, ATP11A, TMEM219, MAGI3, PLEC,
LIN7B, RASGEF1C, APTX, PKP2, TGFBR1, MAPK3, SOCS7, STIMATE, TMEM74B, ZBTB12, LRRC20, FMNL3, CCDC85C, SF1, ARFGEF1, SEC61A1, TCF3, PRSS23, RRAD, SLC25A23, RGS12, RBFOX2, CHRNA7, RBPJ, NDOR1,
RNFT2, FGF11, PHF12, CEP19, ACACA, VPS54, AK4, ANKRD9, WNT2, SLC1A4, EIF5A, PTPN12, EXD3, CAPN12, ZFYVE21, TGFBR2, SPRING, PEDS1, SNTB2, SUSD1, CASKIN1, P4HB, PRR5, IFT54, KCTD12,
UNKL, BLOC1S3, FAM78B, ITSN2, NLGN2, KHDC1, ABCA2, NEDD4L, C4orf36, DTNB, ZBTB4, SPOPL, ARL16, GNB1, BRCC3, BLMH, PTAR1, ENGASE, GNPTAB, JAZF1, SEPTIN9, FBXO2, NELFB, TSPAN9, PIK3R1,
DENND5B, ZBTB37, HRK, HEG1, PDIK1L, CDAN1, PKM, NUMBL, FAM53C, LRRN2, CREG1, ZFP36L2, PLOD2, CELSR2, METTL3, SGK3, NPEPPS, PIGX, NOL4L, ABHD12, SMIM1, TRPC1, CDC14B, PRRC1, ZMYND11,
EIF4ENIF1, UBE2D3, CFAP20, USP49, PDXP, BHLHA15, PGF, PTPRK, TUBGCP2, WTIP, SLC35B2, WDR43, DERPC, MARCHF2, PPM1N, SOD2, UBE2E3, RPL7, FBXO33, FSCN1, FST, GREB1L, PBRM1, BAMBI, EFHC1,
UBAC1, GTPBP6, TRIP10, SMG6, PDE9A, SOX18, NIBAN2, GRSF1, DEK, BCL11A, CBFA2T2, KNDC1, DOCK11, THOC7, SNX25, NECAB3, ELFN2, PPHLN1, FBRS, SLC7A2, PLD2, PI4K2B, LTBP2, POLRMT, MATN3,
RAB11B, GNPTG, SLC16A3, REPIN1, AKR7A2, CINP, CTC1, RETREG2, MROH6, CUX1, R3HDM2, REXO1, RABL6, DST, CELF4, RIPOR1, ITPR3, MAP2K2, NEBL, EDF1, ZNF445, F2R, EI24, ZNF860, TMEM132A,
TRAPPC10, TET3, JUP, DGKZ, RFLNA, ATMIN, CACNA1H, SV2B, NUDT14, BAG5, TRMT9B, DYNC1LI2, PTOV1, APOLD1, CACHD1, TMEM70, PEDS1-UBE2V1, APPL2, NIPA1, SLC2A8, SFMBT1, SMPD2, CARD10, SNX24, SOCS1,
AANAT, CDC42EP1, RIMKLB, KREMEN1, IL17RD, PGAP6, TPD52, PLCG1, C11orf68, ADA, TAF5L, CBX2, FECH, DENND2B, SMIM13, C17orf58, CACNB3, C8G, SMARCD2, OGFR, VAPA, SMCO4, HP1BP3, RAB43, RNF126,
CARINH, ULK2, TCF20, VCP, IFT81, PIK3AP1, CPLX1, KRT10, FAM241B, ROCK2, CTDSPL, STK25, KCTD20, FHIP1A, NAIF1, CAMTA1, BAHCC1, PMEPA1, LUC7L2, LARP1, ORAI2, ZNF768, ZC3H12A, CD24, GNAS,
PYGO1, TSR3, MADD, COG1, USP42, CCNI, TBL1X, YWHAG, HEXD, GLI3, MARK4, STK3, STX6, CDC37, RHCE, SPIDR, SRD5A1, CIZ1, FOXO3, RRP1, NOM1, BANP, ADCY6, SGCB, GMFG,
CBX3, CIC, MXD4, LZTS3, YBX1, ATG16L2, FBXL13, EGR1, ROGDI, PGPEP1, CDYL, EFNB2, KIFC3, MAD2L2, NFYB, B3GNT2, CCDC71, UGCG, TNS3, NRG4, PIM1, TMEM44, KLHL2, KCND3, ACVR1,
REL, ZNF316, HIPK1, ITPRIPL2, SLCO3A1, ZNF554, UBE2D2, NME4, RTN4R, ZNF480, N4BP2, KMT5A, ANGPTL6, SYT7, AGRN, RNF166, PPM1H, RASSF8, CSRNP1, CHST15, LFNG, RASGRP2, LRRC8C, PINK1, UFSP1,
GSR, SLC15A4, CCM2L, GTF2IRD1, KCNB1, TLCD4, DENND6B, DUSP16, NHSL3, FARP1, MFSD11, GPR137, ADAM11, TMEM117, TBC1D10A, TTL, SVIL, FOXK2, MSL3, ARF5, TMEM184B, ZNF276, SRSF9, CLBA1, PRKCE,
RBBP7, ITGB2, AP3B2, UBE2O, TIRAP, EXT1, NPW, MARCHF8, SLC16A5, HIVEP3, SPTAN1, GRAMD1A, FGF22, CBFB, GAREM1, AKAP1, BABAM2, CTSF, TMEM250, LMF2, DNM2, ARFGEF2, MACROD1, NEMP2, ARMC6,
AHSA2P, NCOA1, CTSZ, RAB11FIP1, REST, RPA1, SYNGR2, UBTF, ATAD3A, WWP2, OAF, RASAL2, SVBP, SPG21, KAT6B, CARS2, CCDC88C, CCDC117, MARCHF9, BANF1, HLF, PSIP1, DPF1, OSGIN2, LAPTM4B,
ISM1, BRD10, ADRA2C, HIVEP1, INTS6, F3, PRRC2B, COQ2, CKB, TSC22D1, GRM6, NFIL3, TGM2, CLSTN1, MIB1, OLFML2A, HEY1, IL15RA, PJVK, ZDHHC20, SELENOF, RNF208, ERMAP, DPYSL2, SLC16A6,
MYLK, DENND4C, LIMS2, PPP1R35, SLC29A4, TENT4B, AKT3, INCA1, USP28, CA7, NCAPH2, MAPKAPK5, HNRNPL, OCC1, GPT2, SLC22A5, TMSB10, SDK1, TCF7, PER2, NTN1, PHF2, REPS1, MAFF, RUFY1,
TMEM145, FBRSL1, AGFG1, ZBTB25, UBE2Q1, ERF, YEATS2, SGPP1, MARK1, MAP2K4, HK2, ALG12, MTMR10, RPS19, TTC28, SHARPIN, TP53, KLF10, RAPGEF1, MSH3, MGAT5B, PARD6A, USP13, CHKB, PRPF40B,
PTK2, GLCCI1, PDIA3, RIMS3, CBL, IMPDH1, PSMA7, ARHGAP33, NUDT18, TAPT1, NIPSNAP2, RANBP1, PTPRA, ZMYND15, IRX5, ZBTB38, CRAMP1, CENPT, NFE2L3, DNAAF1, TXN, MGAT1, COA8, SET, EEF1A1,
DVL1, MBD6, SLC41A2, TMEM132B, PLEKHA2, PARP1, KIF21B, RABEP1, NFIA, SDE2, PCNA, ANXA4, MBNL3, PC, MICALL1, TTLL9, BRI3, POMGNT1, E2F5, CISD3, QDPR, VEZF1, ETV6, GPR3, RPS6KA4,
TRIM28, PHF24, GNL3, DUSP3, SEPHS1, XYLT2, PIAS4, CD83, RASA3, LYRM9, GNAI1, FAM114A1, CAMKK2, RSRC1, RAP1GDS1, OPN3, BRD3, CASP3, GRINA, H3-3A, EEF1D, MIER1, PTTG1IP, SGSM1, SREBF1,
BEGAIN, TBCD, NTAN1, HECTD2, DCTD, TECPR2, GDF11, SORBS1, ARHGEF12, EEIG1, TUBA1B, SNED1, NPY2R, SNX2, SH2B3, CDK9, RBM26, NDEL1, ATP8B2, GALNT11, SHB, PRAG1, CAPZB, MAST3, TMEM187,
RAP1B, LLGL1, NUBP2, REV3L, SYNGR3, AUH, SPATA2L, TRABD, CPM, ITPRID2, NMRK1, AGAP1, FBXO6, TMEM91, SSBP4, MMD, SPG7, CKAP4, HBEGF, DYRK2, ARHGAP20, WNK1, LRRC37A3, RCC2, MEGF6,
BACH1, PTCH1, RDH10, PIK3R2, UBE2D4, PRKACB, STIM2, SGMS1, JMY, PCGF5, DPYD, ST3GAL4, NUTF2, UBE2J1, THEM6, LIMD1, LRP3, EYA4, IL17D, CORO1A, WAC, SERINC2, BRI3BP, NSD2, C1QBP,
RAB11FIP3, ZNF385A, SLC35E1, SLC12A4, EDIL3, ZNF532, TNIP2, LIN9, TRIM47, SULT4A1, NALCN, ELF4, FAT1, COMMD3, RNF182, SIRT1, MYO5B, CCSAP, ALDH1A3, ABHD15, CALM2, FIBCD1, RTN4RL2, PLK3, XPO6,
LRBA, SCARB2, TSPAN10, IPO5, MRAS, TLCD5, ACVR2A, SLC17A7, NEMP1, ZNF696, PRIMPOL, PFN1, THAP1, MTA1, TMC7, PSMA1, SLC12A6, CCNY, NADK2, IGF1R, TTC3, SH3BP2, ST3GAL2, TRMT61A, HGS,
IL4R, ARID3A, CALM1, DPP9, RNF227, ZNF76, PGAM5, HDLBP, TBC1D24, BAG1, MIF4GD, CABIN1, NT5C, AHDC1, JMJD8, SMAD5, CITED1, GET4, AFAP1L1, APLP1, OSTF1, SETD2, STX3, EIF4G1, DEAF1,
FAM111B, DONSON, MTSS2, BCAS4, STX1A, ZNF354A, FHL3, PTPN18, PTBP3, TMEM131, ANKRD52, PSMG2, TRIB1, RASSF7, SYNJ2, ARPC5L, FAM193A, ARHGEF33, SRRM2, NPLOC4, DNAI1, SMAD2, ANKRD33B, PUF60, TSSK3,
ELOVL1, ERG, ZNF365, GIT1, ESPN, MIER2, TDRD7, GGPS1, NR1D2, FKRP, PRDM15, ITM2C, WIPI2, CMIP, ECHS1, SSBP3, RAB2A, DHX33, TNFRSF11A, LIG3, STK32C, FAM193B, CREG2, BMAL2, NPAS2,
SMIM19, FOXN3, CENPV, PRKCD, ANAPC11, RUFY2, TATDN2, ROR2, MYZAP, SCRIB, CBX7, ATL1, CCNYL1, NME3, AXIN1, KBTBD2, ZNF511-PRAP1, TMEM129, TTC39C, TMEM259, LITAF, RHBDF1, TRAPPC3, SIK3, GRB14,
MORN1, PDHB, ANKRD40, STK24, SLC25A39, HSD11B2, OST4, SP5, JAKMIP1, TST, ATXN7L1, PURB, WASL, GXYLT2, PLEKHG4B, RFTN1, FKBP4, RANBP9, TMEM120B, ITPKA, RAB11FIP4, NDRG3, EFHD1, FNDC3A, HIPK3,
NTNG2, TRAF4, OLFM1, FAM50A, ADRA2B, CMPK1, BCL9L, RBKS, SMAD7, EPB41L4B, DSG2, USP6NL, LARGE1, HYOU1, BRWD1, GLTP, ANKRD13A, LAMC3, ATP13A1, TBL1XR1, UAP1L1, PSTK, EXTL3, PIWIL4, VARS1,
TOP1MT, DALRD3, GSPT1, FAM131C, CIB2, RAB22A, STK40, VANGL1, REEP5, TMEM164, KMT2D, SH3GL1, KAT6A, UHRF1, HECW2, PIP5K1C, GNAI2, EGFR, FBXO45, PLEKHA5, SLC39A13, SLC37A1, NEO1, WWC3, B4GALNT3,
BCAR1, QSOX1, NCKAP1, CCND3, IKZF2, ZNF704, KCNIP3, MAP1S, LRRC3, HAUS8, TMBIM6, KIRREL1, KIF17, ARHGAP23, LASP1, RHBDF2, ENTPD5, RBM17, FYTTD1, RALB, IRAK1, DYNLL1, PHYKPL, ZNF839, LSM14A,
SCAF8, CACNA2D1, NLN, SLC25A42, NAP1L4, SAMD4B, ZNF395, C11orf91, RTF1, TMEM62, MAPK8IP2, C15orf61, CAMSAP1, RALBP1, TMPPE, YAF2, CDH23, DHFR, ROM1, TESC, IRF1, CMTM4, RCAN1, GNB2, SENP6,
LPCAT1, PAQR8, ARMC10, ZBTB2, SYNE2, BMI1, GGACT, WDR53, MARK2, GSK3B, ACSF3, PTPRU, SNX8, GJC1, XK, FOXC2, COMMD3-BMI1, ASAP3, NCKIPSD, KPNA1, CAPRIN1, B4GALT7, ANKRD13B, CENPB, OARD1,
HACD3, COPRS, POLG, GNPDA1, STXBP1, CLN8, SLK, ATP2A3, SCML2, ZBTB46, SEMA3F, DDX51, PITPNM3, NOTUM, TTC7A, SLC35D2, SLC24A4, BNIP3, MGLL, ZBTB14, CYRIA, PDZD8, DUSP28, DUSP10, MOAP1,
LAMA3, DOK4, C2orf72, EGLN2, DNAJA4, SP3, POLE, TSEN54, TMEM178B, MANEAL, ARID3B, ARHGAP29, DIDO1, PCBP2, MGST3, L1CAM, TERT, MAPK8IP1, GNG7, TPRA1, NUDT19, ODC1, MEX3B, URI1, NFKB1,
LY6E, TXNDC11, CHID1, PGD, CASP9, APH1B, MYO1C, KRT10-AS1, PRR35, MGAT4A, ITGB4, SNAP29, ATP6V0A2, UCP2, AP2A2, FTCDNL1, ANTKMT, ATF1, RSAD1, SMAD4, PATZ1, LIMD2, FOXP4, AP5B1, PDS5A,
VPS36, HMGB2, TBC1D20, MAP4K2, CARMIL2, NAB2, PABPN1, DOCK7, COTL1, DNAJC6, MFSD6L, HNRNPC, KLF16, RASA4, PRSS27, PHC2, SPTSSA, PDPK1, MAPK8, MAP4K3, BMP1, DSP, DDHD2, OTUD5, OGFOD3,
EXOC6, ST7, KCNK1, TMEM248, PRKCQ, CHMP6, DDI2, CISD2, RNF103, ZNF70, IQCE, KHK, ZNF592, NPAS3, TESK1, CCM2, ZKSCAN2, KSR2, HEY2, TEX38, FHIP2B, ESYT2, HS1BP3, TRABD2B, MIER3,
FHIP2A, PAWR, MYO10, CDS2, TIGD5, MCF2L, SANBR, PGBD5, TCP11L2, TMCC2, MYO5A, FFAR4, ZBTB1, FBLN5, LIMK1, JAG1, DNMT3B, ERBIN, MED16, PCBP1, SESTD1, TP53INP2, WNT6, NCLN, BICRAL,
CTNNA1, NCS1, TEX22, PPP1R12C, NSFL1C, GSN, ADCY9, PRDM5, BACE1, DYNC1H1, CCDC85A, HDHD5, PCBP3, PPIL6, KIF1C, TBX1, BCAM, FAM171A2, SERINC5, ZBED4, ADGRE3, VGLL4, TINCR, PAFAH1B1, RHPN1,
NEURL1, STARD10, ZNF668, ZNF697, PRKACA, BTBD3, DUS1L, ZDHHC18, TMEM64, HMGN1, NKD1, OSBPL6, ERLEC1, ATXN2, C1orf122, SCRT1, SFXN1, AKAP8L, CAMK1D, HNRNPDL, SPPL3, SLC27A4, DHRSX, UBALD1, INTS15,
SEPTIN8, TRIM3, PLEKHG5, PLCD3, PHF13, TLCD4-RWDD3, SBNO2, ADM2, DIP2C, SUN1, PLEKHG4, PCDH1, SLC4A2, ARRB1, TYMS, TRMT1, MALT1, DISP2, ZC3H7A, OTUD4, PDZD4, RCN2, RAP2A, PRKCZ, MAFA,
DRC4, HECTD4, MPRIP, MNX1, ZBTB7A, MISP3, PDGFA, SH2D7, ACTG1, HAGH, NT5M, PARVB, ARAP2, CRLS1, AFDN, ZBTB39, HIVEP2, VEGFB, BMPR2, BBX, TMCO4, DUSP7, PHF20L1, TMEM256-PLSCR3, VLDLR,
MPND, HMCES, SRM, MED9, THSD4, SEMA3C, KIF13A, CHST13, ZNF333, ATXN7L3, PLCG2, EBF4, TYRO3, BCL2L11, DOT1L, CTPS1, RYBP, CBARP, SACS, RAB3IL1, MTHFD1L, ZNRF1, DICER1, SINHCAF, PPP4R3A,
MAP3K10, DIPK1A, ZNF358, RYR3, MAPK4, BRD3OS, STUB1, LMO4, RHOF, HTRA1, HCFC1, SYDE2, AMMECR1, MIA3, EIF4H, ARHGAP5, BMAL1, CPLX3, NRARP, STIM1, BPTF, FOXJ2, RELA, ZFYVE28, EPS8L2,
CD151, TRAP1, ADNP2, KLF2, ATXN7, DOCK10, RHBDL1, PLD6, RILP, MICAL3, SFXN4, DFFB, DBN1, H2AZ2, ETNK2, TMEM134, PREP, ALYREF, PTGES3L, LDLRAD3, PELI3, EPB41L1, MAFK, MYB, RYK,
POLR1D, NUDT8, FBXW5, JUND, SLC20A1, CDC20B, ERGIC1, CTDP1, NOC4L, IBA57, DPYSL4, DNAJB6, ZNF362, NGEF, GALNT2, FBXO42, PRKAA1, B4GAT1, METTL21A, STRN4, EPM2A, AGTPBP1, TBC1D9B, CTU2, KTN1,
YWHAZ, RAPGEF2, KCMF1, GMFB, CAMK2N1, KCTD11, AGO2, PRDM11, ADAMTSL5, NINJ1, INHBB, SUFU, KCTD18, PDCD2, PPM1J, N4BP3, ADGRL1, SPEN, NANOS1, TMEM266, SH3RF1, DEGS1, DAGLA, RNF157, LEMD2,
IQSEC1, PPP6R2, SLC39A14, LHX4, MAPK12, SMIM10L2A, TJP2, PIGP, ATE1, RAB3IP, EIF3B, MAF1, FBXL6, HIBCH, ASS1, FAM234A, SETD5, PTPRN2, TRPM7, HNRNPAB, PKMYT1, RALGPS1, RFFL, PKIG, NFIB,
FAAP20, DLX4, RAB42, PTH1R, CLMB, ASB1, SCARA3, FOXO1, NOXA1, C2CD2, BAD, FOXD1, SPTBN4, SGO2, L3MBTL3, ZNF513, ANKLE2, ATPAF1, ATIC, EPAS1, ZFX, FCHSD2, GFPT1, BCL2, NFRKB,
CORO1C, PAQR3, SLC10A3, KLHL5, RASA2, AXIN2, ARL4C, INPP5A, PPM1A, ZNF652, FAM47E, STKLD1, GPR146, TBC1D2B, ZNF641, PTPN2, KLF11, INSR, EOGT, KMT2C, TET2, PPM1M, KHSRP, NMT2, CNOT12,
ADO, SLC4A11, DVL3, GTF2IRD2B, ZBTB42, HLCS, CFAP99, ATP8A1, PIGZ, MTCL1, SCYL1, CRIPAK, UPP2, UBE2I, TMEM170B
